# Win-55212-2

Organism: Homo sapiens
Source: DSigDB
Evidence: ChEMBL activity

Targets (6):
- CBX1 (chromobox 1): Potency 6.0 nM
- CNR1 (cannabinoid receptor 1)
- EHMT2 (euchromatic histone lysine methyltransferase 2): Potency 11220.2 nM
- GLRA1 (glycine receptor alpha 1)
- GLRA2 (glycine receptor alpha 2)
- MTOR (mechanistic target of rapamycin kinase): Potency 18492.7 nM
